# troponin C binding

Organism: Gallus gallus
Source: Gene Ontology annotations
Aspect: molecular function
Evidence codes: IBA biological aspect of ancestor; IEA electronic annotation

Binding to troponin C, the calcium-binding subunit of the troponin complex.

Genes annotated directly (4):
- TNNI2 (troponin I2, fast skeletal type): enables, IBA
- TNNI3 (troponin I type 3 (cardiac)): enables, IBA
- TNNT3 (troponin T3, fast skeletal type): enables, IBA
- TNNT2 (troponin T2, cardiac type): enables, IBA; IEA

Identifier: GO:0030172
Parent terms: is a cytoskeletal protein binding
